blue light photoreceptor activity
Homo sapiens, Gene Ontology annotations

The function of absorbing and responding to electromagnetic radiation with a wavelength of approximately 400-470nm. The response may involve a change in conformation.

Identifier: GO:0009882
Parent terms: is a photoreceptor activity
Aspect: molecular function
Evidence codes: NAS non-traceable author statement

Genes annotated directly (2):
- CRY1 (cryptochrome circadian regulator 1): enables, NAS PMID:8909283
- CRY2 (cryptochrome circadian regulator 2): enables, NAS PMID:8909283
